Gene-disease associations from all sources, text mining included, DisGeNET
Organism: Homo sapiens

Brainstem dysplasia: MACF1, RPGRIP1L, TMEM216, SMG9, INPP5E
Brainstem encephalitis: MOG, FUT4, IL6, PMPCA
Branchial Clefts-Congenital disorder: SIX1
Branchial anomaly: TFAP2A
Branchio-skeleto-genital syndrome: CDH11
Branchiootorenal Syndrome 1: EYA1, SIX1, TFAP2A, SIX5, KCNQ4
Branchiootorenal Syndrome 2: SIX5, EYA1, SIX1, TFAP2A
Brazilian purpuric fever: LIAS
Breakthrough Pain: IL1A, INSRR, OPRM1, TRPV1
Breakthrough cancer pain: GFAP, GJA1
Breakthrough infection: IL1A, IL1B
Breast Adenolipoma: SLC29A2, MOGS
Breast Adenomyoepithelioma: MYB
Breast Apocrine Adenosis: ERBB2
Breast Carcinoma Metastatic in the Skin: GATA3
Breast Carcinoma with Choriocarcinomatous Features: ESR1, PGR
Breast Liposarcoma: CD36
Breast Lymphoma: SMUG1, BCL2, MYC, HPSE
Breast Microglandular Adenosis: BRCA1
Breast Mucosa-Associated Lymphoid Tissue Lymphoma: MALT1, SMUG1
Breast Sclerosing Adenosis: CSF1R, ERBB2, TP53, IFT88
Breast Small Cell Carcinoma: PIK3CA, TP53, CD274
Breastfeeding Jaundice: UGT1A1
Breath-holding spell: RARB, ACTL6B, KCNQ1
Breathing abnormally deep: TTR, IFT172
Bridged palmar crease: ATRX
Brisket disease: CAV1
Brittle Bone Disorder: COL1A1
Brittle scalp hair: SPINK5, HEPHL1
Broad 1st metacarpal: GNAS
Broad 2nd toe: PIGL
Broad chin: TAF1, EBF3
Broad distal hallux: FGFR2
Broad distal phalanges of all fingers: CHST3, B3GAT3, IFT122
Broad distal phalanx of the hallux: HOXD13
Broad distal phalanx of the thumb: FGFR2, FLNA, GNAS, HOXD13
Broad femoral head: RNU4ATAC
Broad femoral metaphyses: FGFR3
Broad fingertip: TCF4, SRCAP, RAB3GAP2
Broad first metatarsal: NEK1, PTCH1, ABCC9, CANT1
